Gene set: Norovirus GII/Hu/JP/2000/GII.P12_GII.12/Saitama/KU16 full_polyprotein 1..1699
Species: Homo sapiens
Database: Enrichr library Virus-Host PPI P-HIPSTer 2020
Set type: human proteins that interact, or are predicted to interact, with a virus or viral protein
Resource: http://phipster.org/

Genes (57):
ABL1, ATM, BAG3, BRCA1, CALR, CBX5, CD8A, CDK2, CSNK2A1, CTNNB1, CUL1, CUL3, DIAPH1, ELAVL1, ENAH, EP300, ESR1, EVL, EZR, F2, FASLG, FN1, GRB2, GZMH, HSP90AA1,
HSP90AB1, LILRB1, MSN, NPM1, PFAS, PLEC, SFN, SQSTM1, SRC, SRPK2, STAT1, STAT3, SUMO2, TAP2, TARS1, TERF1, TERF2, TK1, TP53, TRAF2, TRIB3, TUBA1A, VARS1, VCAM1, VCP,
WASF1, YWHAB, YWHAE, YWHAG, YWHAH, YWHAQ, YWHAZ
